PGAM2 (Homo sapiens): relations recorded in MSigDB transcription factor motif sets

PGAM2 has its expression controlled by HNF1A; MEF2A; TEAD1.